Relations of Homo sapiens SRP19 in curated interaction databases, through Pathway Commons

SRP19 interacts with ABCE1 (BioGRID) [PMID 35271311]; ABHD18 (BioGRID) [PMID 35271311]; ACE2 (BioGRID) [PMID 36057605]; ACTN1 (BioGRID) [PMID 22863883]; ANKRD49 (BioGRID) [PMID 33961781]; APP (BioGRID) [PMID 21244100]; ATRIP (IntAct/BioGRID) [PMID 24981860]; BAG3 (BioGRID) [PMID 23824909]; BAP1 (BioGRID) [PMID 35446349]; BBS1 (BioGRID) [PMID 33961781]; BRIX1 (BioGRID) [PMID 35271311]; C11orf98 (BioGRID) [PMID 35271311]; CAPRIN1 (BioGRID) [PMID 35271311]; CAPZB (BioGRID) [PMID 35271311]; CCDC124 (BioGRID) [PMID 35271311]; CCDC47 (BioGRID) [PMID 35271311]; CKMT2 (BioGRID) [PMID 35271311]; CMAS (BioGRID) [PMID 35271311]; CST1 (BioGRID) [PMID 33961781]; DDX54 (BioGRID) [PMID 35271311]; DDX6 (BioGRID) [PMID 35271311]; DHX30 (BioGRID) [PMID 35271311]; DHX57 (BioGRID) [PMID 35271311]; DHX9 (BioGRID) [PMID 35271311]; DIMT1 (BioGRID) [PMID 35271311].
SRP19 interacts with DOK4 (BioGRID) [PMID 33961781]; DRG1 (BioGRID) [PMID 35271311]; EDF1 (BioGRID) [PMID 35271311]; EEF2 (BioGRID) [PMID 35271311]; EFTUD2 (BioGRID) [PMID 28515276]; EIF2S2 (BioGRID) [PMID 35271311]; EIF2S3 (BioGRID) [PMID 35271311]; EIF3A (BioGRID) [PMID 35271311]; EIF3B (BioGRID) [PMID 35271311]; EIF3C (BioGRID) [PMID 35271311]; EIF3E (BioGRID) [PMID 35271311]; EIF3G (BioGRID) [PMID 35271311]; EIF3H (BioGRID) [PMID 35271311]; EIF3I (BioGRID) [PMID 35271311]; EIF3J (BioGRID) [PMID 35271311]; EIF3K (BioGRID) [PMID 35271311]; EIF3L (BioGRID) [PMID 35271311]; EIF3M (BioGRID) [PMID 35271311]; EIF4A1 (BioGRID) [PMID 35271311]; EIF4A3 (BioGRID) [PMID 22939629]; EIF4G1 (BioGRID) [PMID 35271311]; EIF6 (BioGRID) [PMID 35271311]; EPB41L5 (BioGRID) [PMID 33961781]; ESR1 (IntAct/BioGRID) [PMID 31527615]; FCGRT (BioGRID) [PMID 33961781].
SRP19 interacts with FGFR1 (IntAct/BioGRID) [PMID 31980649]; G3BP2 (BioGRID) [PMID 35271311]; GNL2 (BioGRID) [PMID 35271311]; GNL3 (BioGRID) [PMID 35271311]; GTPBP4 (BioGRID) [PMID 35271311]; H1-10 (BioGRID) [PMID 35271311]; HDLBP (BioGRID) [PMID 36244648]; HEXIM1 (BioGRID) [PMID 29845934]; HNF4A (BIND) [PMID 14988562]; HNRNPH1 (BioGRID) [PMID 26760575]; HSCB (IntAct) [PMID 24606901]; ILF2 (BioGRID) [PMID 35271311]; IPO5 (BioGRID) [PMID 11682607]; IPO7 (BioGRID/HPRD) [PMID 11682607]; IPO8 (BioGRID/HPRD) [PMID 11682607]; KPNA1 (HPRD) [PMID 11682607]; KTN1 (BioGRID) [PMID 35271311]; LARP1 (BioGRID) [PMID 35271311]; LARP4 (BioGRID) [PMID 35271311]; LARP7 (BioGRID) [PMID 29845934, 35271311]; LAS1L (BioGRID) [PMID 35271311]; LSG1 (BioGRID) [PMID 35271311]; LTV1 (BioGRID) [PMID 35271311]; LYAR (BioGRID) [PMID 35271311]; MAGEB2 (BioGRID) [PMID 33961781, 35271311].
SRP19 interacts with MAP1LC3B (BioGRID) [PMID 31006538]; MAPK8IP2 (IntAct/BioGRID) [PMID 25814554]; MDM2 (IntAct) [PMID 20195357]; MDN1 (BioGRID) [PMID 22939629]; MED17 (BioGRID) [PMID 33961781]; MILR1 (BioGRID) [PMID 33961781]; MRPS17 (BioGRID) [PMID 35271311]; MTDH (IntAct/BioGRID) [PMID 34591612, 35271311]; NCBP3 (IntAct/BioGRID) [PMID 26496610]; NCL (BioGRID) [PMID 35271311]; NEUROD4 (BioGRID) [PMID 33961781]; NKRF (BioGRID) [PMID 35271311]; NOB1 (BioGRID) [PMID 35271311]; NOMO3 (BioGRID) [PMID 35271311]; NOP16 (BioGRID) [PMID 35271311]; NPM1 (BioGRID) [PMID 35271311]; NUFIP2 (BioGRID) [PMID 35271311]; PA2G4 (BioGRID) [PMID 35271311]; PABPC1 (BioGRID) [PMID 35271311]; PDCD4 (BioGRID) [PMID 35271311]; PLEKHA4 (BioGRID) [PMID 31091453]; POP1 (BioGRID) [PMID 35271311]; PRKCSH (BioGRID) [PMID 33961781]; PRKN (BioGRID) [PMID 35256949]; PRRC2A (BioGRID) [PMID 35271311].
SRP19 interacts with PRRC2C (BioGRID) [PMID 35271311]; PSPC1 (BioGRID) [PMID 35271311]; PTBP3 (IntAct) [PMID 22575643]; PWP1 (BioGRID) [PMID 35271311]; RACK1 (BioGRID) [PMID 35271311]; RAF1 (BioGRID) [PMID 36244648]; RARA (BioGRID) [PMID 35271311]; RBM8A (BioGRID) [PMID 35271311]; RECQL4 (BioGRID) [PMID 29229926]; RIGI (BioGRID) [PMID 32513696]; RNF113A (BioGRID) [PMID 35819319]; RNF25 (BioGRID) [PMID 33961781]; RPL10 (BioGRID) [PMID 35271311]; RPL10A (BioGRID) [PMID 35271311]; RPL11 (BioGRID) [PMID 35271311]; RPL12 (BioGRID) [PMID 35271311]; RPL13 (BioGRID) [PMID 35271311]; RPL13A (BioGRID) [PMID 35271311]; RPL14 (BioGRID) [PMID 35271311]; RPL15 (BioGRID) [PMID 35271311]; RPL17 (BioGRID) [PMID 35271311]; RPL18 (BioGRID) [PMID 35271311]; RPL18A (BioGRID) [PMID 35271311]; RPL19 (BioGRID) [PMID 35271311]; RPL21 (BioGRID) [PMID 35271311].
SRP19 interacts with RPL22 (BioGRID) [PMID 35271311]; RPL23A (BioGRID) [PMID 35271311]; RPL24 (BioGRID) [PMID 35271311]; RPL26L1 (BioGRID) [PMID 35271311]; RPL27 (BioGRID) [PMID 35271311]; RPL27A (BioGRID) [PMID 35271311]; RPL28 (BioGRID) [PMID 35271311]; RPL29 (BioGRID) [PMID 35271311]; RPL3 (BioGRID) [PMID 35271311]; RPL30 (BioGRID) [PMID 35271311]; RPL31 (BioGRID) [PMID 35271311]; RPL32 (BioGRID) [PMID 35271311]; RPL34 (BioGRID) [PMID 35271311]; RPL35 (BioGRID) [PMID 35271311]; RPL35A (BioGRID) [PMID 35271311]; RPL36 (BioGRID) [PMID 35271311]; RPL36AL (BioGRID) [PMID 35271311]; RPL37A (BioGRID) [PMID 35271311]; RPL38 (BioGRID) [PMID 35271311]; RPL4 (BioGRID) [PMID 35271311]; RPL5 (BioGRID) [PMID 35271311]; RPL6 (BioGRID) [PMID 35271311]; RPL7 (BioGRID) [PMID 35271311]; RPL7A (BioGRID) [PMID 35271311]; RPL8 (BioGRID) [PMID 35271311].
SRP19 interacts with RPL9 (BioGRID) [PMID 35271311]; RPL9P7 (BioGRID) [PMID 35271311]; RPL9P8 (BioGRID) [PMID 35271311]; RPLP0 (BioGRID) [PMID 35271311]; RPLP1 (BioGRID) [PMID 35271311]; RPLP2 (BioGRID) [PMID 35271311]; RPN1 (BioGRID) [PMID 35271311]; RPS10 (BioGRID) [PMID 35271311]; RPS11 (BioGRID) [PMID 35271311]; RPS12 (BioGRID) [PMID 35271311]; RPS13 (BioGRID) [PMID 35271311]; RPS14 (BioGRID) [PMID 35271311]; RPS15 (BioGRID) [PMID 35271311]; RPS15A (BioGRID) [PMID 35271311]; RPS16 (BioGRID) [PMID 35271311]; RPS17 (BioGRID) [PMID 35271311]; RPS18 (BioGRID) [PMID 35271311]; RPS19 (BioGRID) [PMID 35271311]; RPS2 (BioGRID) [PMID 35271311]; RPS20 (BioGRID) [PMID 35271311]; RPS21 (BioGRID) [PMID 35271311]; RPS23 (BioGRID) [PMID 35271311]; RPS24 (BioGRID) [PMID 35271311]; RPS25 (BioGRID) [PMID 35271311]; RPS26 (BioGRID) [PMID 35271311].
SRP19 interacts with RPS27 (BioGRID) [PMID 35271311]; RPS27L (BioGRID) [PMID 35271311]; RPS28 (BioGRID) [PMID 35271311]; RPS29 (BioGRID) [PMID 35271311]; RPS3 (BioGRID) [PMID 35271311]; RPS3A (BioGRID) [PMID 35271311]; RPS4X (BioGRID) [PMID 35271311]; RPS5 (BioGRID) [PMID 35271311]; RPS6 (BioGRID) [PMID 35271311]; RPS7 (BioGRID) [PMID 35271311]; RPS8 (BioGRID) [PMID 35271311]; RPS9 (BioGRID) [PMID 35271311]; RPSA (BioGRID) [PMID 35271311]; RRBP1 (BioGRID) [PMID 35271311]; RRP1 (BioGRID) [PMID 35271311]; RRP1B (BioGRID) [PMID 35271311]; RRP36 (BioGRID) [PMID 35271311]; SART3 (BioGRID) [PMID 35831314]; SDAD1 (BioGRID) [PMID 35271311]; SEC61A1 (BioGRID) [PMID 35271311]; SEC61B (BioGRID) [PMID 35271311]; SEC61G (BioGRID) [PMID 35271311]; SERBP1 (BioGRID) [PMID 35271311]; SERPINB12 (BioGRID) [PMID 35271311]; SMN1 (BioGRID) [PMID 23221635].
SRP19 interacts with SMN2 (BioGRID) [PMID 23221635]; SND1 (BioGRID) [PMID 35271311]; SNW1 (IntAct/BioGRID) [PMID 20467437]; SOD1 (IntAct/BioGRID) [PMID 29128334]; SRP14 (BIND/BioGRID) [PMID 14985753, 33961781, 35831314]; SRP54 (BIND/BioGRID/HPRD) [PMID 12244299, 26344197, 35271311]; SRP68 (IntAct/DIP/BioGRID) [PMID 24700861, 28514442, 33961781, 35271311, 35831314]; SRP72 (BioGRID) [PMID 33961781, 35271311, 35831314]; SRP9 (BIND/IntAct/BioGRID) [PMID 14985753, 28514442, 33961781, 35271311]; SRPK1 (BioGRID) [PMID 35271311]; SRPRA (BioGRID) [PMID 35271311]; SRPRB (BioGRID) [PMID 35271311]; SSR3 (BioGRID) [PMID 35271311]; STAM2 (BioGRID) [PMID 22863883]; STAU1 (BioGRID) [PMID 35271311]; STAU2 (BioGRID) [PMID 35271311]; SUPT6H (BioGRID) [PMID 35831314]; TAF1 (BIND) [PMID 12808131]; TEX10 (BioGRID) [PMID 35271311]; TNPO1 (BioGRID/HPRD) [PMID 11682607]; TRADD (IntAct/BioGRID) [PMID 30561431]; TRERF1 (BioGRID) [PMID 33961781]; TRIM28 (BioGRID) [PMID 29955894]; TRIM67 (BioGRID) [PMID 36215168]; TRMT1L (BioGRID) [PMID 35271311].
SRP19 interacts with TSR1 (BioGRID) [PMID 35271311]; UFL1 (BioGRID) [PMID 35271311]; USP10 (BioGRID) [PMID 35271311]; XPC (IntAct/BioGRID) [PMID 34591612]; XPO1 (BioGRID) [PMID 26673895]; ZBTB2 (BioGRID) [PMID 33301849]; ZC3H11A (BioGRID) [PMID 22939629]; ZC3H15 (BioGRID) [PMID 35271311]; ZFAND5 (BioGRID) [PMID 22939629]; ZRANB1 (BioGRID) [PMID 35944360].
SRP19 is in a complex with SRP14 (IntAct) [PMID 14681455, 34208095]; SRP54 (IntAct) [PMID 14681455, 34208095]; SRP68 (IntAct) [PMID 14681455, 34208095]; SRP72 (IntAct) [PMID 14681455, 34208095]; SRP9 (IntAct) [PMID 14681455, 34208095].